# Urate levels

Organism: Homo sapiens
Source: Harmonizome dataset GWAS Catalog SNP-Phenotype Associations
Set type: phenotype
Association: gene-phenotype associations by manual GWAS curation
Measurement: genetic association by data aggregation from genome-wide association and other genetic association studies

A urate measurement is the quantification of some urate in body fluid (Experimental Factor Ontology, EFO_0004531)

Genes (40):
- SLC2A9 (solute carrier family 2 member 9)
- ABCG2 (ATP binding cassette subfamily G member 2 (JR blood group))
- SLC17A1 (solute carrier family 17 member 1)
- GCKR (glucokinase regulator)
- SLC22A11 (solute carrier family 22 member 11)
- NRXN2 (neurexin 2)
- SLC17A3 (solute carrier family 17 member 3)
- SLC16A9 (solute carrier family 16 member 9)
- INHBC (inhibin subunit beta C)
- TRIM46 (tripartite motif containing 46)
- MAP4K2 (mitogen-activated protein kinase kinase kinase kinase 2)
- HNF4G (hepatocyte nuclear factor 4 gamma)
- HLF (HLF transcription factor, PAR bZIP family member)
- A1CF (APOBEC1 complementation factor)
- SLC22A12 (solute carrier family 22 member 12)
- IGF1R (insulin like growth factor 1 receptor)
- OVOL1 (ovo like transcriptional repressor 1)
- UBE2Q2 (ubiquitin conjugating enzyme E2 Q2)
- BAZ1B (bromodomain adjacent to zinc finger domain 1B)
- ATXN2 (ataxin 2)
- R3HDM2 (R3H domain containing 2)
- SF1 (splicing factor 1)
- PRKAG2 (protein kinase AMP-activated non-catalytic subunit gamma 2)
- BCAS3 (BCAS3 microtubule associated cell migration factor)
- ORC4 (origin recognition complex subunit 4)
- MLXIP (MLX interacting protein)
- LRP2 (LDL receptor related protein 2)
- HNF1A (HNF1 homeobox A)
- PYGM (glycogen phosphorylase, muscle associated)
- INSR (insulin receptor)
- QRICH2 (glutamine rich 2)
- ADPGK-AS1 (ADPGK antisense RNA 1)
- B4GALT1-AS1 (B4GALT1 antisense RNA 1)
- FRK (fyn related Src family tyrosine kinase)
- SLC22A7 (solute carrier family 22 member 7)
- USP2 (ubiquitin specific peptidase 2)
- BMPR2 (bone morphogenetic protein receptor type 2)
- LOC101928448
- SLC48A1 (solute carrier family 48 member 1)
- DACH1 (dachshund family transcription factor 1)

Link: https://www.ebi.ac.uk/gwas/search?query=Urate levels
